Organism: Homo sapiens
Source: GTRD 20.06 (part 1 of 4)
Method: at least one ChIP-seq meta-cluster of the factor in the promoter, -1000 to +100 bp from the transcription start site

Bound genes (8988):
A2ML1, A4GNT, AAAS, AACS, AADACL4, AAR2, AARS1, AARS2, AASDH, AASDHPPT, AATBC, ABAT, ABCA11P, ABCA13, ABCA15P, ABCA17P, ABCA3, ABCA4, ABCA5, ABCA9, ABCB10, ABCB7, ABCB9, ABCC1, ABCC10,
ABCC11, ABCC12, ABCC13, ABCC4, ABCC6, ABCD3, ABCD4, ABCE1, ABCF3, ABHD1, ABHD10, ABHD13, ABHD3, ABHD5, ABLIM2, ABRACL, ABT1, ABTB2, ABTB3, AC002465.1, AC003087.1, AC003092.1, AC003102.1, AC003965.2, AC003975.1,
AC003991.1, AC004471.1, AC004477.3, AC004706.1, AC004771.4, AC004895.1, AC004930.1, AC004946.2, AC005005.4, AC005021.1, AC005096.1, AC005144.1, AC005256.1, AC005280.1, AC005291.2, AC005304.1, AC005323.1, AC005332.2, AC005342.1, AC005379.1, AC005381.1, AC005523.1, AC005537.1, AC005540.1, AC005544.2,
AC005614.1, AC005618.1, AC005632.3, AC005779.2, AC005856.1, AC005863.1, AC005920.4, AC006065.3, AC006065.4, AC006116.9, AC006299.1, AC006305.1, AC006441.1, AC006581.2, AC007014.2, AC007036.2, AC007193.2, AC007216.2, AC007216.3, AC007250.1, AC007272.1, AC007314.1, AC007342.1, AC007423.1, AC007493.2,
AC007546.1, AC007563.2, AC007599.2, AC007610.2, AC007637.1, AC007655.1, AC007786.3, AC007849.1, AC007907.1, AC007950.2, AC008035.1, AC008063.2, AC008080.2, AC008121.3, AC008438.2, AC008543.3, AC008555.1, AC008567.2, AC008572.1, AC008632.1, AC008687.2, AC008700.1, AC008897.2, AC008906.2, AC008914.1,
AC009053.2, AC009093.4, AC009126.1, AC009133.4, AC009148.1, AC009229.1, AC009262.1, AC009403.2, AC009495.3, AC009654.1, AC009743.1, AC009779.5, AC009806.1, AC009812.1, AC009831.1, AC009961.1, AC009975.2, AC010132.4, AC010196.1, AC010198.1, AC010201.1, AC010271.2, AC010273.3, AC010319.3, AC010327.5,
AC010401.1, AC010451.1, AC010531.3, AC010547.2, AC010654.1, AC010834.3, AC010969.2, AC010997.2, AC010999.1, AC011330.2, AC011373.1, AC011456.1, AC011466.1, AC011468.5, AC011473.1, AC011481.1, AC011518.1, AC011601.1, AC011815.1, AC011840.4, AC012065.4, AC012103.1, AC012150.1, AC012213.4, AC012313.9,
AC012339.1, AC012363.1, AC012462.2, AC012506.1, AC012508.2, AC012640.1, AC013394.1, AC013451.2, AC013731.1, AC015712.7, AC015802.4, AC015802.5, AC015813.4, AC015845.2, AC015849.2, AC015912.3, AC016027.1, AC016257.1, AC016526.2, AC016526.4, AC016556.1, AC016737.1, AC016738.1, AC016831.1, AC016876.3,
AC016907.2, AC017083.1, AC018552.2, AC018557.1, AC018558.2, AC018638.7, AC018653.1, AC018695.4, AC018755.1, AC018761.2, AC019080.5, AC019131.2, AC019257.2, AC020658.5, AC020978.6, AC021134.1, AC021242.3, AC022034.4, AC022087.1, AC022165.1, AC022447.3, AC022447.6, AC022509.4, AC022558.3, AC022915.3,
AC022916.1, AC022960.2, AC023347.1, AC023790.2, AC023813.3, AC023983.2, AC024075.3, AC024337.2, AC024592.1, AC024909.1, AC025475.1, AC025766.1, AC025946.1, AC026202.2, AC026271.3, AC026461.3, AC026474.1, AC026726.1, AC026785.3, AC026787.1, AC026979.3, AC027088.2, AC027228.2, AC027419.2, AC027688.1,
AC034195.1, AC040170.1, AC055764.2, AC060234.3, AC063976.1, AC064801.1, AC064871.2, AC067817.1, AC068205.2, AC068389.1, AC068389.2, AC068397.1, AC068418.1, AC068599.1, AC068789.1, AC068888.2, AC068898.2, AC069061.2, AC072062.1, AC073133.1, AC073263.2, AC073283.2, AC073288.2, AC073342.2, AC073487.1,
AC073508.3, AC073575.1, AC073610.2, AC073641.1, AC073651.1, AC073655.1, AC074044.1, AC074286.1, AC078795.2, AC078802.1, AC078905.1, AC079054.1, AC079193.2, AC079209.2, AC079305.1, AC079305.3, AC079414.3, AC079684.1, AC079790.1, AC079793.1, AC080011.1, AC080013.4, AC080013.6, AC082650.1, AC083843.2,
AC083906.3, AC084398.2, AC087071.2, AC087164.1, AC087239.1, AC087289.2, AC087477.5, AC087664.1, AC087749.2, AC087752.3, AC087863.2, AC090023.2, AC090365.1, AC090409.1, AC090425.3, AC090505.2, AC090527.3, AC090617.1, AC090791.1, AC090948.2, AC091027.2, AC091045.1, AC091152.2, AC091167.5, AC091180.3,
AC091212.1, AC091488.1, AC091769.2, AC091946.1, AC091965.1, AC092068.3, AC092139.1, AC092140.1, AC092332.1, AC092422.1, AC092436.3, AC092590.1, AC092718.4, AC092725.1, AC092807.1, AC092916.1, AC092941.1, AC092944.1, AC092966.1, AC093010.2, AC093010.3, AC093281.1, AC093503.1, AC093512.1, AC096543.1,
AC097359.3, AC098614.1, AC099343.2, AC099567.1, AC099794.1, AC100778.3, AC100797.1, AC100814.1, AC100861.2, AC103591.3, AC103808.3, AC103876.1, AC103952.1, AC104036.1, AC104819.3, AC105105.1, AC105105.3, AC105180.1, AC105345.1, AC106028.2, AC106730.1, AC106799.1, AC106872.5, AC106874.1, AC107220.1,
AC107973.1, AC107980.1, AC107982.2, AC108727.1, AC109597.2, AC109992.2, AC110716.1, AC110751.1, AC110769.2, AC110792.3, AC110921.1, AC111152.2, AC112512.1, AC112907.3, AC113194.1, AC113347.4, AC114284.1, AC114550.2, AC114812.2, AC114956.1, AC115989.1, AC116021.1, AC117386.2, AC118553.1, AC119868.2,
AC121338.1, AC123595.2, AC125613.1, AC126696.1, AC126773.6, AC129492.2, AC131235.3, AC131254.2, AC131956.1, AC132192.1, AC132872.1, AC134043.2, AC135012.2, AC135050.5, AC135050.6, AC135178.4, AC135507.1, AC136475.9, AC137630.2, AC137630.3, AC138207.4, AC139493.2, AC139720.2, AC142472.1, AC144450.1,
AC145285.3, AC233992.3, AC239800.2, AC243571.2, AC243585.2, AC245052.1, ACACA, ACAD10, ACAD8, ACAD9, ACADL, ACADM, ACADS, ACAP2, ACAT1, ACAT2, ACBD5, ACIN1, ACKR1, ACKR2, ACO2, ACOT13, ACOT8, ACOX1, ACOX2,
ACOX3, ACP1, ACP2, ACP3, ACP6, ACSF3, ACSL1, ACSL3, ACSM3, ACSM4, ACSS2, ACSS3, ACTA2, ACTA2-AS1, ACTB, ACTBL2, ACTG1, ACTG1P23, ACTL8, ACTR10, ACTR2, ACTR3, ACTR8, ACVR1B, ACY3,
ACYP2, ADAM11, ADAM12, ADAM18, ADAM19, ADAM1B, ADAM22, ADAM28, ADAM32, ADAM6, ADAM9, ADAMTS1, ADAMTS12, ADAMTS15, ADAMTS17, ADAMTS18, ADAMTS19, ADAMTS20, ADAMTS6, ADAMTS8, ADAMTS9, ADAMTS9-AS1, ADAMTSL2, ADAMTSL4, ADAMTSL4-AS2,
ADAMTSL5, ADAP1, ADARB1, ADARB2-AS1, ADAT1, ADAT2, ADCK1, ADCY10, ADCY2, ADCY6, ADCYAP1, ADD2, ADD3, ADGRA3, ADGRB2, ADGRB3, ADGRE3, ADGRF1, ADGRF3, ADGRF4, ADGRF5, ADGRG5, ADGRG6, ADH4, ADH5,
ADH5P5, ADH7, ADI1, ADIPOR2, ADISSP, ADK, ADNP, ADPRM, ADPRS, ADSL, ADSS2, ADTRP, AEBP2, AEN, AF015720.1, AF106564.1, AF111167.1, AF233439.2, AFAP1, AFAP1L1, AFDN, AFF1, AFG1L, AFTPH, AGAP1,
AGAP3, AGBL3, AGBL5, AGBL5-AS1, AGFG1, AGGF1, AGL, AGO1, AGPAT1, AGPAT3, AGPS, AGR2, AGRN, AGTPBP1, AHCY, AHCYL1, AHCYL2, AHI1, AHI1-DT, AHNAK2, AICDA, AIDA, AIFM1, AIG1, AJ003147.2,
AJ011931.1, AK2, AK3P4, AK6, AK9, AKAP1, AKAP1-DT, AKAP10, AKAP11, AKAP13, AKAP17A, AKAP3, AKAP7, AKAP8, AKIRIN1, AKIRIN2, AKNAD1, AKR1E2, AKT2, AKT3, AL020997.2, AL022329.2, AL022724.2, AL023584.1, AL023693.1,
AL023803.3, AL023881.1, AL031123.2, AL031775.1, AL033504.1, AL034428.1, AL035427.1, AL035541.1, AL049555.1, AL049780.2, AL049794.2, AL049795.2, AL049871.1, AL050344.1, AL078581.4, AL080317.1, AL109811.2, AL109811.4, AL109837.2, AL109914.1, AL110292.1, AL121612.1, AL121885.1, AL121892.1, AL121985.1,
AL132857.1, AL133232.1, AL133268.2, AL133406.3, AL133467.2, AL135905.1, AL136141.1, AL136221.1, AL136982.2, AL137009.1, AL137779.1, AL137796.1, AL137798.1, AL137802.2, AL138690.1, AL138762.1, AL138787.2, AL138916.2, AL138963.1, AL138995.1, AL139035.1, AL139099.4, AL139118.1, AL139124.1, AL157392.3,
AL157414.2, AL157932.1, AL158152.2, AL158211.3, AL160163.1, AL160291.1, AL160313.2, AL161729.3, AL161756.1, AL161757.2, AL161937.1, AL161938.1, AL162171.1, AL162253.1, AL162311.3, AL162727.1, AL353593.1, AL353708.3, AL353732.1, AL354950.1, AL355001.2, AL355482.1, AL355578.1, AL355581.1, AL355810.1,
AL356441.1, AL356488.2, AL356489.1, AL356752.1, AL357078.1, AL357314.1, AL358472.4, AL358933.1, AL359551.1, AL359694.2, AL359715.3, AL359752.1, AL360012.1, AL360089.1, AL365295.1, AL365436.2, AL390728.5, AL390816.1, AL390866.1, AL391422.2, AL391834.2, AL392046.1, AL445123.1, AL445183.1, AL449266.1,
AL450344.3, AL450469.1, AL451049.1, AL512488.1, AL512770.1, AL513211.1, AL513320.1, AL513327.3, AL513412.1, AL583722.3, AL583810.2, AL590068.1, AL590787.1, AL596087.3, AL606468.1, AL627171.1, AL645939.4, AL683887.1, AL691403.2, AL731566.3, AL731577.2, ALAS1, ALDH1A1, ALDH1A2, ALDH1L1,
ALDH1L1-AS2, ALDH3A2, ALDH5A1, ALDH6A1, ALDH8A1, ALDH9A1, ALDOA, ALG1, ALG10, ALG10B, ALG11, ALG14, ALG3, ALG6, ALG8, ALG9, ALKBH1, ALKBH3, ALKBH5, ALOX12P2, ALOX5AP, ALPK2, ALS2, AMACR, AMANZI,
AMBRA1, AMD1, AMDHD1, AMFR, AMN1-AS1, AMPD2, AMPD3, AMPH, AMY2B, AMZ2, ANAPC10, ANAPC15, ANAPC16, ANAPC5, ANAPC7, ANGEL1, ANGEL2, ANGPT2, ANK2, ANKEF1, ANKFN1, ANKH, ANKHD1, ANKHD1-DT, ANKHD1-EIF4EBP3,
ANKIB1, ANKK1, ANKRA2, ANKRD10, ANKRD11, ANKRD13C, ANKRD13C-DT, ANKRD13D, ANKRD17, ANKRD17-DT, ANKRD18B, ANKRD19P, ANKRD27, ANKRD29, ANKRD31, ANKRD34A, ANKRD37, ANKRD40, ANKRD42, ANKRD42-DT, ANKRD49, ANKRD50, ANKRD53, ANKRD55, ANKRD6,
ANKS6, ANKUB1, ANKZF1, ANLN, ANO10, ANO3, ANP32E, ANTXR2, ANXA2, ANXA4, AOAH-IT1, AOC1, AOPEP, AOX1, AP000302.1, AP000350.5, AP000424.2, AP000692.2, AP000755.2, AP000769.2, AP000873.4, AP000892.1, AP000915.2, AP000943.1, AP001007.3,
AP001025.1, AP001062.2, AP001160.3, AP001160.4, AP001267.1, AP001267.4, AP001434.1, AP001476.2, AP001619.2, AP001775.2, AP001781.1, AP001970.1, AP002768.1, AP002812.2, AP002812.5, AP003086.1, AP003174.2, AP003467.1, AP003555.1, AP005136.3, AP005137.2, AP005202.1, AP005262.2, AP005329.3, AP005482.3,
AP006219.1, AP2A2, AP2B1, AP2M1, AP3B1, AP3B2, AP3M1, AP3S1, AP3S2, AP4E1, AP5M1, APAF1, APBA1, APBA2, APBB2, APBB3, APC, APC2, APCDD1L, APCDD1L-DT, APEH, APELA, APEX2, APH1B, API5,
APLF, APLP2, APOBEC3C, APOBEC3D, APOBEC4, APOL3, APOLD1, APOO, APOOL, APP, APPBP2, APPL1, APPL2, APTX, AQP4, AQP8, AQR, ARAP1, ARAP2, ARAP2-AS1, ARB2A, AREL1, ARF4, ARFGEF1, ARHGAP15,
ARHGAP17, ARHGAP18, ARHGAP21, ARHGAP24, ARHGAP27, ARHGAP27P1-BPTFP1-KPNA2P3, ARHGAP28, ARHGAP29-AS1, ARHGAP31-AS1, ARHGAP33, ARHGAP44, ARHGAP5, ARHGEF1, ARHGEF11, ARHGEF12, ARHGEF17, ARHGEF3, ARHGEF4, ARHGEF6, ARHGEF7, ARHGEF9, ARID1A, ARID1B, ARID2, ARID3A,
ARID3B, ARID4B, ARIH1, ARIH2, ARL14EP, ARL15, ARL2BPP10, ARL4A, ARL5A, ARL5B, ARL6, ARL6IP1, ARL6IP5, ARMC1, ARMC10, ARMC2, ARMC5, ARMC7, ARMC8, ARMC9, ARMCX2, ARMCX4, ARMCX5, ARMCX5-GPRASP2, ARMH1,
ARNT2, ARNT2-DT, ARPC1A, ARPC2, ARPC5L, ARPIN, ARPIN-AP3S2, ARPP21, ARRDC1-AS1, ARRDC3, ARRDC3-AS1, ARSB, ARSJ, ARSK, ART3, ART4, ASAH1, ASAP2, ASB1, ASB13, ASB16-AS1, ASB2, ASCC1, ASCC2, ASF1A,
ASH1L, ASNS, ASNSD1, ASNSP3, ASPH, ASPM, ASS1, ASTE1, ASTN1, ASXL1, ASXL2, ASXL3, ATAD2, ATAD5, ATAT1, ATF1, ATF3, ATF6, ATF6-DT, ATF7IP2, ATG10, ATG12, ATG14, ATG16L1, ATG3,
ATG5, ATG7, ATG9A, ATG9B, ATIC, ATL2, ATM, ATN1, ATP10B, ATP10D, ATP11C, ATP13A1, ATP13A3, ATP13A4, ATP13A5, ATP1A1, ATP1A1-AS1, ATP2A1-AS1, ATP2A2, ATP2B2, ATP2C1, ATP2C2-AS1, ATP5F1A, ATP5F1B, ATP5MC2,
ATP5MC3, ATP5MG, ATP5PB, ATP5PDP1, ATP5PO, ATP5POP1, ATP6AP2, ATP6V0A1, ATP6V0A2, ATP6V1A, ATP6V1D, ATP6V1E1, ATP6V1G1P5, ATP6V1G2, ATP6V1G2-DDX39B, ATP6V1H, ATP7B, ATP7BP1, ATP8A1, ATP8A2, ATP8B1-AS1, ATP8B4, ATP9B, ATPAF1, ATPSCKMT,
ATR, ATRN, ATRX, ATXN1, ATXN10, ATXN1L, ATXN2, ATXN2L, ATXN7, AURKA, AURKC, AUTS2, AVL9, AVPR1B, AXL, AZIN1, AZIN2, B2M, B3GALNT1, B3GALT9, B3GNT5, B4GALT4, B4GALT6, B4GALT7, BAALC,
BABAM1, BACC1, BACE1, BACE1-AS, BACH2, BAG1, BAG3, BAHD1, BAIAP2, BAIAP2-DT, BALR6, BANF1, BANP, BAP1, BATF3, BAZ1A, BAZ1A-AS1, BAZ2A, BBIP1, BBLNP1, BBS1, BBS10, BBS12, BBS5, BBS9,
BCAN-AS2, BCAR1, BCAR3, BCAR4, BCAS3, BCAT1, BCAT2, BCCIP, BCDIN3D-AS1, BCKDHB, BCL10, BCL2, BCL2A1, BCL2L13, BCL2L14, BCL3, BCL7B, BCL9, BCL9L, BCLAF1, BCLAF3, BCO2, BCR, BDH1, BDNF,
BDNF-AS, BEAN1-AS1, BECN1, BEGAIN, BEND6, BEST1, BEST3, BET1, BEX4, BFAR, BFSP1, BFSP2, BHLHE40, BHMT2, BICRAL, BIN1, BIRC2, BIRC3, BIRC5, BIRC6, BIRC6-AS2, BKGD, BLM, BLMH, BLOC1S3,
BLOC1S4, BLOC1S5, BLOC1S5-TXNDC5, BLOC1S6, BLTP1, BLTP3B, BLTP3B-DT, BLZF1, BMAL1, BMERB1, BMF, BMI1, BMP10, BMP6, BMPR1B, BMS1, BMS1P4, BMS1P4-AGAP5, BNC2, BNC2-AS1, BNIP1, BNIP2, BNIP3L, BNIP3P47, BOD1,
BOD1L1, BORCS8, BPGM, BPHL, BPNT1, BPTF, BPTFP1, BRAP, BRCA1, BRCA2, BRCC3, BRCC3P1, BRD7P5, BRD8, BRD9, BRF1, BRF2, BRINP3, BRIX1, BROX, BRPF1, BRPF3, BRWD3, BSCL2, BTAF1,
BTBD10, BTBD2, BTBD3, BTBD7, BTF3, BTG1, BTK, BTN1A1, BTNL2, BTNL9, BTRC, BUB1, BUB1B, BUD13, BUD13-DT, BUD31, BX284668.6, BYSL, C10orf67, C10orf88B, C10orf90, C11orf65, C11orf71, C11orf91, C11orf98,
C12orf42-AS1, C12orf43, C12orf56, C12orf57, C12orf60, C14orf119, C14orf93, C17orf67, C17orf75, C18orf32, C18orf54, C19orf38, C19orf44, C19orf48P, C1D, C1GALT1, C1GALT1C1, C1orf105, C1orf115, C1orf162, C1orf50, C1orf74, C1QBP, C1QTNF1, C1QTNF6,
C1RL-AS1, C1S, C2, C20orf96, C22orf23, C22orf31, C2CD3, C2CD4D, C2orf42, C2orf68, C2orf69, C3, C4orf33, C4orf36, C4orf54, C5, C5orf22, C5orf24, C5orf34, C5orf58, C6orf120, C6orf52, C6orf89, C7, C7orf25,
C7orf78, C8G, C8orf48, C9orf153, C9orf57, C9orf72, CA12, CA13, CA2, CA8, CAAP1, CAB39, CABYR, CACHD1, CACNA1A, CACNA1D, CACNA2D1, CACNB1, CACNB3, CACNB4, CACNG8, CAD, CADPS, CAGE1, CALB1,
CALCOCO2, CALD1, CALM1, CALM2, CALM3, CALML3, CALN1, CALR3, CAMK1, CAMK2G, CAMKMT, CAMTA1, CAND2, CANX, CAP1, CAPN7, CAPNS1, CAPRIN2, CAPS2, CAPZA2, CARD8, CARF, CARMIL1, CARMIL2, CARS2,
CASC3, CASP10, CASP2, CASP8, CASP9, CASR, CAST, CASTOR3P, CASZ1, CAT, CATSPER2P1, CATSPERE, CAV1, CBFA2T2, CBFB, CBR1, CBX3, CBX5, CC2D2A, CCAR1, CCAR2, CCDC102A, CCDC102B, CCDC107, CCDC121,
CCDC125, CCDC13, CCDC137, CCDC138, CCDC14, CCDC141, CCDC144NL, CCDC146, CCDC15, CCDC158, CCDC159, CCDC162P, CCDC163, CCDC170, CCDC180, CCDC183, CCDC191, CCDC198, CCDC200, CCDC27, CCDC34, CCDC38, CCDC47, CCDC57, CCDC59,
CCDC6, CCDC66, CCDC7, CCDC71L, CCDC77, CCDC80, CCDC82, CCDC83, CCDC85A, CCDC88B, CCDC9, CCDC90B, CCDC92B, CCDC97, CCL15, CCL16, CCL2, CCL20, CCL3, CCL3-AS1, CCL5, CCN1, CCN2, CCNA2, CCNB1,
CCNB3P1, CCNC, CCND1, CCNDBP1, CCNG2P1, CCNI, CCNJL, CCNL1, CCNL2, CCNT1, CCNYL2, CCSER2, CCT4, CCT5, CCT6A, CCT6B, CCT6P2, CCT8, CCZ1, CCZ1P1, CD163L1, CD19, CD200, CD209, CD22,
CD226, CD24, CD24P5, CD274, CD300LG, CD36, CD38, CD46, CD48, CD58, CD63, CD79B, CD83, CD96, CDC16, CDC20B, CDC23, CDC25A, CDC25C, CDC26, CDC27, CDC42BPA, CDC42EP3, CDC42SE2, CDC45,
CDCA2, CDCA7, CDCA7P1, CDH13, CDH17, CDH18, CDH2, CDH26, CDH3, CDHR2, CDIN1, CDIP1, CDK11A, CDK11B, CDK13, CDK15, CDK17, CDK6, CDK7, CDK9, CDKAL1, CDKL1, CDKN1A, CDKN1B, CDKN3,
CDNF, CDON, CDS1, CDS2, CDV3, CDYL, CDYL2, CEACAM22P, CEACAMP9, CELA3A, CELF1, CELF2, CELF3, CEMIP, CEND1, CENPC, CENPE, CENPI, CENPK, CENPO, CENPU, CENPW, CEP112, CEP120, CEP128,
CEP15, CEP164, CEP170, CEP192, CEP192P1, CEP20, CEP290, CEP295, CEP41, CEP57, CEP57L1, CEP63, CEP76, CEP83, CEP95, CEP97, CERS3, CERS6, CERT1, CETN3, CETN3-AS1, CFAP157, CFAP161, CFAP20, CFAP221,
CFAP299, CFAP300, CFAP410, CFAP43, CFAP52, CFAP54, CFAP68, CFAP69, CFAP69P1, CFAP97D1, CFAP97P1, CFB, CFI, CFLAR-AS1, CFTR, CGGBP1, CGN, CGREF1, CGRRF1, CHAC1, CHAC2, CHAF1A, CHAMP1, CHCHD1, CHCHD10,
CHCHD4, CHCHD7, CHCT1, CHD1, CHD1L, CHD2, CHD6, CHD7, CHD8, CHD9, CHD9NB, CHEK1, CHFR, CHI3L1, CHMP1B, CHMP2B, CHMP4C, CHMP5, CHMP7, CHORDC1, CHP1, CHPF2, CHRAC1, CHRM1, CHRNA2,
CHRNA3, CHRNA5, CHRNA7, CHROMR, CHST11, CHST12, CHST5, CHSY1, CHTF8, CHTOP, CHUK, CHURC1, CHURC1-FNTB, CIAPIN1, CIDECP1, CINP, CIRBP, CIRBP-AS1, CIROP, CIRSR, CISD2, CITED2, CIZ1, CKAP2, CKAP2-DT,
CKAP5, CKLF-CMTM1, CKMT2-AS1, CKS2, CLASP1, CLASP2, CLCA3P, CLCC1, CLCN3, CLCN5, CLCN6, CLCN7, CLDN1, CLDN12, CLDN15, CLDN2, CLEC2L, CLEC3A, CLHC1, CLIC5, CLINT1, CLIP1, CLIP4, CLK1, CLK2,
CLMN, CLN8, CLNK, CLNS1A, CLOCK, CLPB, CLPTM1, CLRN1, CLTA, CLTC, CLUL1, CLYBL-AS1, CMC1, CMC4, CMKLR1, CMTM3, CMTM5, CMTM6, CMYA5, CNBP, CNDP1, CNDP2, CNEP1R1, CNGA3, CNIH1,
CNIH3, CNIH4, CNN3, CNNM3, CNOT1, CNOT10, CNOT2, CNOT3, CNOT4, CNOT6, CNOT6L, CNOT8, CNPPD1, CNPY4, CNTLN, CNTN2, CNTN4, CNTNAP4, CNTROB, COA1, COASY, COG6, COG8, COIL, COL11A1,
COL11A2P1, COL17A1, COL19A1, COL1A1, COL1A2, COL4A1, COL4A2, COL6A1, COL6A3, COL6A4P1, COLGALT2, COMMD1, COMMD10, COMMD2, COMMD3, COMMD3-BMI1, COMMD6, COMT, COPA, COPB1, COPS2, COPS3, COPS4, COPS5, COPS7A,
COPS7B, COPS8P3, COPS9, COQ2, COQ3, COQ4, COQ9, CORO1C, CORO7, CORO7-PAM16, COSMOC, COX10, COX10-DT, COX11, COX15, COX16, COX17, COX20, COX6B1, COX6B1P6, COX6C, COX6CP14, COX7A2, COX7A2L, COX7B2,
COX7C, COX8A, COXFA4L3, CP, CPA5, CPA6, CPAP, CPB1, CPB2-AS1, CPE, CPEB4, CPED1, CPLANE1, CPM, CPNE1, CPNE4, CPNE8, CPNE9, CPSF1, CPSF3, CPSF6, CPSF7, CPT1B, CPT2, CPVL,
CRACD, CRACR2A, CRAMP1, CRBN, CREB1, CREB5, CREBBP, CREBRF, CREBZF, CREG1, CREG2, CREM, CRIPT, CRLF3, CRLS1, CROT, CRYBG3, CRYGS, CRYZ, CRYZL1, CSAG1, CSAG4, CSDE1, CSF3R, CSGALNACT1,
CSGALNACT1-AS1, CSKMT, CSNK1A1, CSNK1G3, CSNK2A2, CSNK2B, CSPP1, CSRNP2, CSRP3, CSTF1, CSTF2T, CSTPP1, CTAGE1, CTAGE10P, CTBP1, CTBP2, CTDNEP1, CTDSPL2, CTH, CTIF, CTNNB1, CTSA, CTSB, CTSC, CTSS,
CTSV, CTTNBP2, CTU1, CUEDC1, CUL2, CUL3, CUL4A, CUL5, CUL7, CUTC, CUX1, CWC22, CWC25, CWC27, CWF19L2, CX3CR1, CXADR, CXCL11, CXCL16, CXCL3, CXCL6, CXorf58, CXXC4, CXXC4-AS1, CYB5B,
CYB5D2, CYBC1, CYCSP2, CYCTP, CYGB, CYLD, CYLD-AS1, CYP1B1, CYP2B7P, CYP2G1P, CYP2J2, CYP3A43, CYP3A7, CYP4B1, CYP4F12, CYTH1, CYTIP, CZIB, DAAM1, DAB1, DACT1, DALRD3, DAPK3, DARS1, DBIL5P,
DBNDD1, DBNL, DBT, DCAF16, DCAF17, DCAF4, DCAF8, DCAKD, DCBLD2, DCC, DCHS2, DCLK1, DCLRE1C, DCN, DCP1A, DCP1B, DCSTAMP, DCTD, DCTN1, DCTN3, DCTN4, DCTN5, DCUN1D2, DCUN1D4, DCUN1D5,
DDB1, DDB2, DDHD2, DDI2, DDIT3, DDIT4, DDOST, DDR1, DDX1, DDX10, DDX11, DDX11-AS1, DDX18, DDX19A, DDX19A-DT, DDX19B, DDX21, DDX23, DDX24, DDX27, DDX39A, DDX4, DDX41, DDX42, DDX46,
DDX47, DDX5, DDX50, DDX52, DDX55P1, DDX59, DDX60L, DEDD, DEDD2, DEFB110, DEFB122, DEFB123, DEFB135, DEK, DELE1, DEMA1, DENND10, DENND1A, DENND2B, DENND2C, DENND3, DENND4A, DENND4B, DENND5A, DENND5B-AS1,
DENND6A, DENND6A-DT, DEPDC1, DEPDC5, DEPTOR, DERA, DET1, DGAT1, DGCR8, DGKA, DGKG, DGUOK, DHODH, DHPS, DHRS13, DHRS2, DHRS4-AS1, DHRS7, DHRS7B, DHTKD1, DHX15, DHX30, DHX32, DHX35, DHX36,
DHX57, DHX58, DIAPH1, DIAPH1-AS1, DIAPH3, DIDO1, DIP2A, DIP2C, DIRAS2, DIRC3, DIS3, DIS3L2, DISP3, DIXDC1, DKK2-AS2, DLC1, DLD, DLG1, DLG2, DLG4, DLG5, DLGAP1-AS6, DLGAP4, DLGAP5, DMAC2,
DMC1, DMKN, DMPK, DMXL2, DNA2, DNAAF11, DNAAF4, DNAAF4-CCPG1, DNAH10, DNAH14, DNAH7, DNAI1, DNAI3, DNAI7, DNAJA1, DNAJB14, DNAJB2, DNAJB4, DNAJB5, DNAJB5-DT, DNAJB6, DNAJB9, DNAJC1, DNAJC10, DNAJC11,
DNAJC13, DNAJC16, DNAJC17, DNAJC19, DNAJC2, DNAJC21, DNAJC25, DNAJC25-GNG10, DNAJC27, DNAJC27-AS1, DNAJC28, DNAJC3, DNAJC3-DT, DNAJC6, DNAJC7, DNAJC8, DNASE1L2, DNHD1, DNM1, DNM3, DNMBP-AS1, DNMT3A, DNPEP, DNPEP-AS1, DNPH1,
DNTTIP2, DOCK10, DOCK2, DOCK7, DOCK8, DOCK9, DOHH, DONSON, DOP1A, DPEP3, DPH5, DPH5-DT, DPPA5P2, DPY19L1, DPY19L2P1, DPY19L3, DPY19L3-DT, DPY19L4, DPY30, DPYSL2, DPYSL3, DRC1, DRC11, DRC3, DRC4,
DRC8, DRC9, DRG2, DSCC1, DSE, DSEL, DSEL-AS1, DSG1, DSP, DSP-AS1, DST, DSTN, DSTYK, DTD1, DTL, DTNA, DTNB, DTNBP1, DTWD1, DTWD2, DUS3L, DUSP10, DUSP14, DUSP19, DUSP22,
DUSP4, DUSP5, DUSP6, DUT, DUTP6, DUX4L26, DVL2, DYDC1, DYNC1I2, DYNC1LI1, DYNC1LI2, DYNC2H1, DYNC2I1, DYNC2I2, DYNLT2, DYRK4, DYSF, DZANK1, DZIP1L, E2F5, E2F7, EAF2, EBAG9, EBAG9P1, ECD,
ECE2, ECH1, ECHDC1, ECRG4, ECT2, EDARADD, EDC3, EDEM1, EDEM3, EDIL3, EDN1, EEA1, EED, EEF1A1, EEF1A1P23, EEF1B2P5, EEF1B2P7, EEF1E1, EEF1GP7, EEF2, EEFSEC, EEIG2, EFCAB10-AS1, EFCAB11, EFCAB13,
EFCAB3, EFCAB5, EFCAB6, EFCAB6-DT, EFCAB7, EFHC1, EFL1, EFNB1, EFR3A, EFTUD2, EGFLAM, EGFLAM-AS5, EGLN1, EGLN3, EHBP1, EHD1, EHHADH, EHHADH-AS1, EHMT1, EHMT2, EIF1AD, EIF2A, EIF2AK1, EIF2AK2, EIF2AK3,
EIF2AK3-DT, EIF2AK4, EIF2AP3, EIF2B2, EIF2B3, EIF2B5, EIF2D, EIF2S1, EIF3D, EIF3E, EIF3EP4, EIF3F, EIF3G, EIF3H, EIF3KP1, EIF3M, EIF4A1, EIF4A1P6, EIF4A2, EIF4A3, EIF4E, EIF4ENIF1, EIF4G3, EIF5, ELAC1,
ELAC2, ELAPOR1, ELAPOR2, ELAVL1, ELAVL2, ELAVL3, ELAVL4, ELF2, ELFN1, ELL2P3, ELMO3, ELMOD2, ELMOD3, ELN-AS1, ELOBP1, ELOCP18, ELOVL6, ELP2, ELP3, ELP5, EMC1, EMC1-AS1, EMC2, EMC4, EME1,
EML1, EML6, EMP1, EMSY, EMSY-DT, ENAHP1, ENO1, ENO1-AS1, ENO1P1, ENOSF1, ENPEP, ENPP3, ENSA, ENSG00000004866, ENSG00000064489, ENSG00000100101, ENSG00000105793, ENSG00000108442, ENSG00000111850, ENSG00000112541, ENSG00000115239, ENSG00000120341, ENSG00000120709, ENSG00000124224, ENSG00000125385,
ENSG00000133961, ENSG00000139656, ENSG00000145075, ENSG00000145979, ENSG00000149557, ENSG00000151327, ENSG00000156273, ENSG00000159216, ENSG00000164393, ENSG00000167774, ENSG00000168630, ENSG00000169093, ENSG00000170919, ENSG00000174680, ENSG00000176124, ENSG00000176183, ENSG00000176654, ENSG00000176659, ENSG00000178636, ENSG00000178882, ENSG00000179038, ENSG00000180581, ENSG00000181135, ENSG00000181222, ENSG00000182109,
ENSG00000182621, ENSG00000182814, ENSG00000183022, ENSG00000184220, ENSG00000185834, ENSG00000186184, ENSG00000186448, ENSG00000187653, ENSG00000187999, ENSG00000188985, ENSG00000196096, ENSG00000196295, ENSG00000196605, ENSG00000196741, ENSG00000196951, ENSG00000197099, ENSG00000197182, ENSG00000197536, ENSG00000197943, ENSG00000198454, ENSG00000198948, ENSG00000199319, ENSG00000199927, ENSG00000200084, ENSG00000200783,
ENSG00000202415, ENSG00000203363, ENSG00000203435, ENSG00000203706, ENSG00000204188, ENSG00000204365, ENSG00000205488, ENSG00000205625, ENSG00000211491, ENSG00000212555, ENSG00000212572, ENSG00000212978, ENSG00000213118, ENSG00000213150, ENSG00000213157, ENSG00000213370, ENSG00000213409, ENSG00000213450, ENSG00000213509, ENSG00000213530, ENSG00000213604, ENSG00000213703, ENSG00000213783, ENSG00000213888, ENSG00000214041,
ENSG00000214161, ENSG00000214204, ENSG00000214298, ENSG00000214534, ENSG00000214772, ENSG00000214807, ENSG00000214888, ENSG00000214890, ENSG00000215049, ENSG00000215146, ENSG00000215154, ENSG00000215158, ENSG00000215184, ENSG00000215297, ENSG00000215311, ENSG00000215317, ENSG00000215447, ENSG00000215482, ENSG00000215483, ENSG00000215790, ENSG00000215838, ENSG00000215878, ENSG00000216523, ENSG00000216687, ENSG00000216723

Factor: ERCC3 (ERCC excision repair 3, TFIIH core complex helicase subunit)
